# AUGUCUG

Organism: Mus musculus
Source: miEAA, miRBase Seed family mature

microRNAs (1):
- mmu-miR-654-3p
